Organism: Homo sapiens
Source: GenCC gene-disease validity submissions

Genes (1):
- GATA1 (GATA binding protein 1): supportive (x-linked, Orphanet) PMID:16783379

Disease: X-linked dyserythropoetic anemia with abnormal platelets and neutropenia
Identifier: MONDO:0010444
